GO term: mannose-6-phosphate isomerase activity
Species: Caenorhabditis elegans
Database: Gene Ontology annotations
Description: Catalysis of the reaction: D-mannose 6-phosphate = D-fructose 6-phosphate.
Identifier: GO:0004476
Parent terms: is a intramolecular oxidoreductase activity, interconverting aldoses and ketoses
Aspect: molecular function
Evidence codes: IBA biological aspect of ancestor; IEA electronic annotation

Genes annotated directly (2):
- C05C8.7 (mannose-6-phosphate isomerase): enables, IEA; IBA
- ZK632.4 (putative mannose-6-phosphate isomerase): enables, IEA; IBA
